InterPro Predicted Protein Domain Annotations
Organism: Homo sapiens
Source: Harmonizome
Protein domains predicted for gene products based on sequence similarity to known domain signatures

TP53, TP63, TP73 (p53, DNA-binding domain)
EID3, NSMCE4A (Non-structural maintenance of chromosome element 4, C-terminal)
NFAT5 (Nuclear factor of activated T-cells 5)
BRF1 (Transcription factor IIIB subunit Brf1)
ASPH, ASPHD1, ASPHD2 (Isopenicillin N synthase-like)
ROCK1, ROCK2 (Rho-associated protein kinase 1/2)
PPP1R11 (Protein phosphatase inhibitor)
PHACTR4 (Phosphatase and actin regulator 4)
RPL31 (Ribosomal protein L31e, conserved site)
CCS, SOD1, SOD3 (Superoxide dismutase, copper/zinc, binding site)
ASPM, CAMSAP1 (Calmodulin-regulated spectrin-associated protein, CH domain)
GTPBP3 (tRNA modification GTPase MnmE C-terminal domain)
SRP9 (Signal recognition particle, SRP9 subunit)
EIF2S1 (Translation initiation factor 2, alpha subunit, middle domain)
KIFBP (KIF-1 binding protein)
PRDM4 (PR-domain zinc finger protein PRDM4)
NEIL3 (DNA glycosylase/AP lyase, zinc finger domain, DNA-binding site)
ABCA8 (ATP-binding cassette subfamily A member 8)
RP2, TBCC, TBCCD1 (Tubulin binding cofactor C-like domain)
BABAM2 (Brain/reproductive organ-expressed protein)
TMEM209 (Cytochrome B561-related)
TRPM7 (Transient receptor potential cation channel subfamily M member 7)
CNOT1 (CCR4-Not complex component, Not1, C-terminal)
CDC45 (CDC45 family)
HTT (Huntingtin, middle-repeat)
BCAT1, BCAT2 (Aminotransferase, class IV)
RARRES2 (Retinoic acid receptor responder protein 2)
AGL (Glycogen debranching enzyme)
MRPL11 (Ribosomal protein L11, bacterial-type)
POLA2, POLD2, POLE2 (DNA polymerase alpha/epsilon, subunit B)
